Organism: Saccharomyces cerevisiae
Source: YeastEnrichr library PPI Hubs BioGRID 2018
Set type: interaction partners of the named gene

Genes (73):
- AIM4 (Aim4p)
- AKL1 (serine/threonine protein kinase AKL1)
- ARR1 (Arr1p)
- ATG17 (protein kinase regulatory subunit ATG17)
- BDF1 (chromatin-binding protein BDF1)
- BLI1 (Bli1p)
- BNI1 (formin BNI1)
- CCR4 (CCR4-NOT core exoribonuclease subunit CCR4)
- CDC3 (septin CDC3)
- CDC5 (polo kinase CDC5)
- CIK1 (Cik1p)
- CLB2 (B-type cyclin CLB2)
- COG3 (Golgi transport complex subunit COG3)
- COG6 (Golgi transport complex subunit COG6)
- CRM1 (exportin CRM1)
- CTF19 (Ctf19p)
- DHH1 (DExD/H-box ATP-dependent RNA helicase DHH1)
- DYN1 (dynein heavy chain)
- ERP3 (Erp3p)
- EXO84 (exocyst subunit EXO84)
- FMP32 (Fmp32p)
- GIN4 (protein kinase GIN4)
- GTA1 (Gta1p)
- GTR1 (Rag GTPase GTR1)
- GTR2 (Gtr2p)
- GZF3 (Gzf3p)
- HDA2 (Hda2p)
- ISU1 (iron-binding protein ISU1)
- KAR3 (Kar3p)
- KIN3 (serine/threonine protein kinase KIN3)
- KOG1 (ubiquitin-binding TORC1 subunit KOG1)
- LAS17 (actin-binding protein LAS17)
- MDV1 (Mdv1p)
- MMS22 (Mms22p)
- MPD2 (protein disulfide isomerase MPD2)
- MSG5 (tyrosine/serine/threonine protein phosphatase MSG5)
- MUM2 (Mum2p)
- MYO1 (myosin 1)
- NIP100 (Nip100p)
- NNF2 (Nnf2p)
- NOP53 (Nop53p)
- NUP116 (FG-nucleoporin NUP116)
- NYV1 (Nyv1p)
- PDS5 (sister chromatid cohesion factor PDS5)
- PHO85 (cyclin-dependent serine/threonine-protein kinase PHO85)
- PTK2 (protein kinase PTK2)
- PUF3 (mRNA-binding protein PUF3)
- RFC2 (replication factor C subunit 2)
- RFC5 (replication factor C subunit 5)
- RPB3 (DNA-directed RNA polymerase II core subunit RPB3)
- RPT5 (proteasome regulatory particle base subunit RPT5)
- RVS167 (amphiphysin)
- SEC4 (Rab family GTPase SEC4)
- SGF73 (deubiquitination module subunit SGF73)
- SLM4 (Slm4p)
- SMY1 (Smy1p)
- SPC105 (kinetochore-microtubule binding complex subunit SPC105)
- SPC72 (gamma-tubulin complex subunit SPC72)
- SPO21 (Spo21p)
- SPR3 (septin SPR3)
- SPT21 (Spt21p)
- SSE1 (adenyl-nucleotide exchange factor SSE1)
- STB2 (Stb2p)
- STE50 (Ste50p)
- SWE1 (tyrosine protein kinase SWE1)
- TOS3 (serine/threonine protein kinase TOS3)
- TPK1 (cAMP-dependent protein kinase catalytic subunit TPK1)
- TYE7 (Tye7p)
- URN1 (Urn1p)
- YAF9 (YEATS domain-containing protein YAF9)
- YAP1 (DNA-binding transcription factor YAP1)
- YCK1 (serine/threonine protein kinase YCK1)
- YPT7 (Rab family GTPase YPT7)

Gene set: IVY1
